Dendritic cell:Bone Marrow
Homo sapiens, Enrichr library CellMarker Augmented 2021

Set type: marker genes of a cell type
Resource: http://biocc.hrbmu.edu.cn/CellMarker/

Genes (100):
- CCL4L2 (C-C motif chemokine ligand 4 like 2)
- IKZF1 (IKAROS family zinc finger 1)
- NCKAP1L (NCK associated protein 1 like)
- MNDA (myeloid cell nuclear differentiation antigen)
- PTAFR (platelet activating factor receptor)
- HLA-DRB3 (major histocompatibility complex, class II, DR beta 3)
- FGR (FGR proto-oncogene, Src family tyrosine kinase)
- CD74 (CD74 molecule)
- CD40 (CD40 molecule)
- TFEC (transcription factor EC)
- CD80 (CD80 molecule)
- CD48 (CD48 molecule)
- ITGAL (integrin subunit alpha L)
- LAPTM5 (lysosomal protein transmembrane 5)
- SASH3 (SAM and SH3 domain containing 3)
- GPR183 (G protein-coupled receptor 183)
- SLAMF7 (SLAM family member 7)
- SAMSN1 (SAM domain, SH3 domain and nuclear localization signals 1)
- SLAMF1 (signaling lymphocytic activation molecule family member 1)
- TAGAP (T cell activation RhoGTPase activating protein)
- MS4A1 (membrane spanning 4-domains A1)
- BIN2 (bridging integrator 2)
- LILRB1 (leukocyte immunoglobulin like receptor B1)
- CD84 (CD84 molecule)
- NCF2 (neutrophil cytosolic factor 2)
- IL10RA (interleukin 10 receptor subunit alpha)
- ITGAX (integrin subunit alpha X)
- LSP1 (lymphocyte specific protein 1)
- LCP2 (lymphocyte cytosolic protein 2)
- TLR1 (toll like receptor 1)
- TLR8 (toll like receptor 8)
- CSF2RB (colony stimulating factor 2 receptor subunit beta)
- NCF4 (neutrophil cytosolic factor 4)
- GPR65 (G protein-coupled receptor 65)
- CD300A (CD300a molecule)
- EVI2B (ecotropic viral integration site 2B)
- FCER1G (Fc epsilon receptor Ig)
- CCR1 (C-C motif chemokine receptor 1)
- FGD2 (FYVE, RhoGEF and PH domain containing 2)
- HCLS1 (hematopoietic cell-specific Lyn substrate 1)
- CCL4 (C-C motif chemokine ligand 4)
- PIK3R6 (phosphoinositide-3-kinase regulatory subunit 6)
- RNASE6 (ribonuclease A family member 6)
- PIK3R5 (phosphoinositide-3-kinase regulatory subunit 5)
- CD86 (CD86 molecule)
- PTPRC (protein tyrosine phosphatase receptor type C)
- NAPSB (napsin B aspartic peptidase (pseudogene))
- LILRB4 (leukocyte immunoglobulin like receptor B4)
- CTSS (cathepsin S)
- HCK (HCK proto-oncogene, Src family tyrosine kinase)
- WDFY4 (WDFY family member 4)
- FCGR2C (Fc gamma receptor IIc (gene/pseudogene))
- IRF8 (interferon regulatory factor 8)
- LY86 (lymphocyte antigen 86)
- HLA-DRA (major histocompatibility complex, class II, DR alpha)
- JAML (junction adhesion molecule like)
- NCF1C (neutrophil cytosolic factor 1C (pseudogene))
- CD1A (CD1a molecule)
- MS4A7 (membrane spanning 4-domains A7)
- CD53 (CD53 molecule)
- CD52 (CD52 molecule)
- HLA-DMA (major histocompatibility complex, class II, DM alpha)
- CLECL1 (C-type lectin like 1)
- IL2RG (interleukin 2 receptor subunit gamma)
- ITGB2 (integrin subunit beta 2)
- SNX20 (sorting nexin 20)
- HLA-DPB1 (major histocompatibility complex, class II, DP beta 1)
- DOK2 (docking protein 2)
- BCL2A1 (BCL2 related protein A1)
- BTK (Bruton tyrosine kinase)
- AIF1 (allograft inflammatory factor 1)
- HLA-DMB (major histocompatibility complex, class II, DM beta)
- SPI1 (Spi-1 proto-oncogene)
- CYBB (cytochrome b-245 beta chain)
- MS4A14 (membrane spanning 4-domains A14)
- CCR5 (C-C motif chemokine receptor 5)
- FCGR2B (Fc gamma receptor IIb)
- CD180 (CD180 molecule)
- CCL3 (C-C motif chemokine ligand 3)
- LILRB2 (leukocyte immunoglobulin like receptor B2)
- MPEG1 (macrophage expressed 1)
- MYO1G (myosin IG)
- CD1C (CD1c molecule)
- ARHGAP30 (Rho GTPase activating protein 30)
- HLA-DPA1 (major histocompatibility complex, class II, DP alpha 1)
- HLA-DQB1 (major histocompatibility complex, class II, DQ beta 1)
- HAVCR2 (hepatitis A virus cellular receptor 2)
- HLA-DRB1 (major histocompatibility complex, class II, DR beta 1)
- ITGAM (integrin subunit alpha M)
- PARVG (parvin gamma)
- NCF1 (neutrophil cytosolic factor 1)
- TYROBP (transmembrane immune signaling adaptor TYROBP)
- ALOX5AP (arachidonate 5-lipoxygenase activating protein)
- TLR7 (toll like receptor 7)
- GMFG (glia maturation factor gamma)
- NCF1B (neutrophil cytosolic factor 1B (pseudogene))
- PLEK (pleckstrin)
- CYTIP (cytohesin 1 interacting protein)
- FCER2 (Fc epsilon receptor II)
- CYTH4 (cytohesin 4)
